# Refsum disease

Organism: Homo sapiens
Source: Enrichr library Rare Diseases AutoRIF Gene Lists
Set type: genes associated with a disease
Resource: https://amp.pharm.mssm.edu/geneshot/

Genes (112):
- PEX1 (peroxisomal biogenesis factor 1)
- NBAS (NBAS subunit of NRZ tethering complex)
- CD5 (CD5 molecule)
- PRKN (parkin RBR E3 ubiquitin protein ligase)
- PHYHIP (phytanoyl-CoA 2-hydroxylase interacting protein)
- UQCRFS1 (ubiquinol-cytochrome c reductase, Rieske iron-sulfur polypeptide 1)
- EGFR (epidermal growth factor receptor)
- CA2 (carbonic anhydrase 2)
- AOX3P (aldehyde oxidase 3, pseudogene)
- EEA1 (early endosome antigen 1)
- SPAST (spastin)
- PDC (phosducin)
- BAD (BCL2 associated agonist of cell death)
- ACSL6 (acyl-CoA synthetase long chain family member 6)
- NEFH (neurofilament heavy chain)
- NTRK1 (neurotrophic receptor tyrosine kinase 1)
- IL10 (interleukin 10)
- CYP4A11 (cytochrome P450 family 4 subfamily A member 11)
- PEX7 (peroxisomal biogenesis factor 7)
- PEX16 (peroxisomal biogenesis factor 16)
- ALK (ALK receptor tyrosine kinase)
- MYLIP (myosin regulatory light chain interacting protein)
- EHHADH (enoyl-CoA hydratase and 3-hydroxyacyl CoA dehydrogenase)
- PEX6 (peroxisomal biogenesis factor 6)
- AGA (aspartylglucosaminidase)
- BOK (BCL2 family apoptosis regulator BOK)
- KY (kyphoscoliosis peptidase)
- AMACR (alpha-methylacyl-CoA racemase)
- LTB (lymphotoxin beta)
- ADRB1 (adrenoceptor beta 1)
- RHO (rhodopsin)
- MTHFR (methylenetetrahydrofolate reductase)
- TANK (TRAF family member associated NFKB activator)
- DBH (dopamine beta-hydroxylase)
- CPLX1 (complexin 1)
- ABR (ABR activator of RhoGEF and GTPase)
- NCEH1 (neutral cholesterol ester hydrolase 1)
- ADORA1 (adenosine A1 receptor)
- CD40 (CD40 molecule)
- IDH3A (isocitrate dehydrogenase (NAD(+)) 3 catalytic subunit alpha)
- FAS (Fas cell surface death receptor)
- LDLR (low density lipoprotein receptor)
- RABAC1 (Rab acceptor 1)
- MTR (5-methyltetrahydrofolate-homocysteine methyltransferase)
- PEX19 (peroxisomal biogenesis factor 19)
- PEX10 (peroxisomal biogenesis factor 10)
- CYP4F2 (cytochrome P450 family 4 subfamily F member 2)
- PEX26 (peroxisomal biogenesis factor 26)
- FGF2 (fibroblast growth factor 2)
- FAP (fibroblast activation protein alpha)
- HSD17B4 (hydroxysteroid 17-beta dehydrogenase 4)
- HDAC2 (histone deacetylase 2)
- REN (renin)
- PMP22 (peripheral myelin protein 22)
- BCR (BCR activator of RhoGEF and GTPase)
- VDR (vitamin D receptor)
- FFAR1 (free fatty acid receptor 1)
- ABCD1 (ATP binding cassette subfamily D member 1)
- PHEX (phosphate regulating endopeptidase X-linked)
- DBP (D-box binding PAR bZIP transcription factor)
- APOA1 (apolipoprotein A1)
- PACSIN2 (protein kinase C and casein kinase substrate in neurons 2)
- SMPD1 (sphingomyelin phosphodiesterase 1)
- EPO (erythropoietin)
- MTRR (5-methyltetrahydrofolate-homocysteine methyltransferase reductase)
- PML (PML nuclear body scaffold)
- HACL1 (2-hydroxyacyl-CoA lyase 1)
- FH (fumarate hydratase)
- PEX3 (peroxisomal biogenesis factor 3)
- SHMT1 (serine hydroxymethyltransferase 1)
- SCD (stearoyl-CoA desaturase)
- TG (thyroglobulin)
- PHYH (phytanoyl-CoA 2-hydroxylase)
- MTM1 (myotubularin 1)
- VIT (vitrin)
- PDHA1 (pyruvate dehydrogenase E1 subunit alpha 1)
- TNF (tumor necrosis factor)
- ICAM1 (intercellular adhesion molecule 1)
- PEX13 (peroxisomal biogenesis factor 13)
- HEXA (hexosaminidase subunit alpha)
- APOB (apolipoprotein B)
- APOE (apolipoprotein E)
- RAB4A (RAB4A, member RAS oncogene family)
- CROT (carnitine O-octanoyltransferase)
- KIN (Kin17 DNA and RNA binding protein)
- ABCD3 (ATP binding cassette subfamily D member 3)
- ERG (ETS transcription factor ERG)
- AMN (amnion associated transmembrane protein)
- MAL (mal, T cell differentiation protein (MAL blood group))
- CRAT (carnitine O-acetyltransferase)
- OLIG2 (oligodendrocyte transcription factor 2)
- G6PD (glucose-6-phosphate dehydrogenase)
- NDRG1 (N-myc downstream regulated 1)
- IGF1R (insulin like growth factor 1 receptor)
- CRP (C-reactive protein)
- ABHD12 (abhydrolase domain containing 12, lysophospholipase)
- DYRK1A (dual specificity tyrosine phosphorylation regulated kinase 1A)
- BRCA1 (BRCA1 DNA repair associated)
- FKBP4 (FKBP prolyl isomerase 4)
- CAD (carbamoyl-phosphate synthetase 2, aspartate transcarbamylase, and dihydroorotase)
- MYC (MYC proto-oncogene, bHLH transcription factor)
- LARS1 (leucyl-tRNA synthetase 1)
- PEX2 (peroxisomal biogenesis factor 2)
- PGC (progastricsin)
- HK1 (hexokinase 1)
- CEL (carboxyl ester lipase)
- PEX12 (peroxisomal biogenesis factor 12)
- PEX5 (peroxisomal biogenesis factor 5)
- CTNS (cystinosin, lysosomal cystine transporter)
- PALM (paralemmin)
- PPARGC1A (PPARG coactivator 1 alpha)
- PTS (6-pyruvoyltetrahydropterin synthase)
